# Interleukin-11 Signaling Pathway(Homo sapiens)

Organism: Homo sapiens
Source: Harmonizome dataset WikiPathways Pathways 2014
Set type: pathway

Genes (40):
AKT1, ATF1, BCL2, BGLAP, BIRC5, CHUK, CREB1, FYN, GRB2, HRAS, IBSP, ICAM1, IKBKB, IL11, IL11RA, IL6ST, ITGA2, JAK1, JAK2, MAPK1, MAPK3, PDPK1, PIAS1, PIAS3, PIK3R1,
PIK3R2, PTPA, PTPN11, RAF1, RELA, RPS6, RPS6KA1, RUNX2, SOCS3, SRC, STAT1, STAT3, TGFB1, TYK2, YES1

Link: http://www.wikipathways.org/instance/WP2332_r79525
